Organism: Homo sapiens
Source: Alliance of Genome Resources disease annotations
Evidence codes: IAGP association of genotype and phenotype

Associated genes (1):
- TRMT5 (tRNA methyltransferase 5): implicated, IAGP

Disease: combined oxidative phosphorylation deficiency 26
A combined oxidative phosphorylation deficiency that has material basis in homozygous or compound heterozygous mutation in the TRMT5 gene on chromosome 14q23.1.
Identifier: DOID:0111490
Synonyms: COMBINED OXIDATIVE PHOSPHORYLATION DEFECT TYPE 26; COXPD26; peripheral neuropathy with variable spasticity, exercise intolerance, and developmental delay; PNSED; TRMT5-RELATED CONDITION
Parent terms: is a autosomal recessive disease; is a combined oxidative phosphorylation deficiency
